Organism: Homo sapiens
Source: Enrichr library Rummagene transcription factors
Set type: gene sets mined from supplementary tables of open-access papers
Resource: https://rummagene.com/

Genes (16):
COL5A1, DTD2, EGFR, FBLIM1, FEV, LRRN2, MISP, NUCKS1, OR5M11, OR5T2, S100A9, SLC37A4, SPZ1, TFF2, TRAPPC4, ZSWIM5

Set: PMC8606211-MGG3-9-e1828-s012.doc-0-Supplemental Table 6 The Top 20 Genes From VEGAS2 Gene-Based Analysis Showing The Strongest Association With DBP Level In Typed GWAS Data 1 DBP
Study: PMC8606211
